# retinitis pigmentosa 75

Organism: Homo sapiens
Source: Rat Genome Database disease ontology annotations
Evidence codes: IAGP association of genotype and phenotype

A retinitis pigmentosa that has material basis in mutation in the AGBL5 gene on chromosome 2p23.

Genes annotated directly (1):
- AGBL5 (AGBL carboxypeptidase 5): IAGP from ClinVar; IAGP from OMIM; IAGP from ClinVar PMID:17576681; 3 more

Identifier: DOID:0110361
Synonyms: AGBL5-RELATED CONDITION; AGBL5-RELATED DISORDERS; RP75
Parent terms: is a autosomal recessive disease; is a retinitis pigmentosa
